microRNA: hsa-miR-3614-5p
Species: Homo sapiens
Database: ENCORI (starBase), predicted sites supported by Argonaute CLIP-seq

Targets (444):
ARFGEF3, BRWD1, ZNF451, SPRED2, PALLD, RRAGD, VCPIP1, MTCL2, SUMO3, PUM2, BMP2K, IKZF2, GOLGB1, LCOR, INO80, DDX17, MAX, POLR1F, ZCCHC2, RFFL, FBXO28, ABCF3, FAM167A, TGFBR1, VPS41,
SMAD5, SESN3, BOD1L1, WWC2, SH3D19, YY1, BHMT2, POLK, PHC3, SOD2, AKAP11, MKRN3, TPM3, CXCL8, SLC60A2, BMPR2, KBTBD8, SNX16, NRG3, RBM8A, NOXA1, MARCKS, RITA1, REV1, IRS4,
ORC2, ANK2, NICN1, GALNT16, TMEM170A, GPD2, MOSPD1, BCAT1, FZD6, ADD3, FOXJ3, SRSF1, PIK3CD, YBX3, AC104452.1, RASSF3, IRF4, TNFRSF21, TMEM268, MSL2, TRIO, NFIB, RAB5IF, METAP1, CTSB,
LDHA, RICTOR, LASP1, SYS1-DBNDD2, TOMM22, NBN, TMEM54, AMER1, SOX5, ALG11, SERINC1, PSMD11, WASF2, NUFIP2, FAM8A1, TLN1, NUS1, RRAS2, PITPNA, DESI2, ZNRF3, RSKR, ARIH2, ADIPOR1, SYT11,
CELSR2, AP000295.1, PIK3R1, ATAD5, BLTP2, KLC1, IPO9, DCP2, MED1, PHF8, TXNRD1, INPP5D, NR2F2, SLC30A7, CNBP, TACC1, TPBG, DDI2, IDH1, HECW2, ANKRD12, AMMECR1, RELA, PIP4K2C, HSPB6,
RHOT1, GLCE, SPI1, NXPH1, COQ7, GRAMD1A, CLCN6, N4BP2, OSBPL1A, BACH1, TMEM33, MED13, STX12, PLK2, AQP4, MSANTD4, ACP2, MTMR4, MLPH, FICD, PRKCB, C5orf24, PNN, UTP14C, GNAL,
STIM2, PPM1B, SKP2, ECPAS, MDM2, STARD4, OGA, PRKAG2, POGLUT3, RYBP, ZFX, SNRK, ZNF207, AP3M1, FEM1B, JRK, NHLRC2, HNRNPH2, CDC27, ZNF281, CDH1, EXT2, UBA1, TMEM170B, KCNJ8,
SORL1, NOB1, UHMK1, TTL, METTL13, SENP5, RPL36A-HNRNPH2, GNAI2, H3-5, PTK7, SAR1B, RFX1, DNAJB9, PPP2R1A, SEPHS1, TTC14, AL139300.1, HBS1L, WWTR1, CGN, DBNDD2, ZNF587, HMGA2, GRIA2, ENPP4,
FCHO2, PCGF5, ZBTB35, UBE2QL1, MACF1, ZNF701, EEF2K, EMSY, PPM1A, NT5C2, QKI, PIP4K2B, GRIN2A, CASP3, NSD2, ANKRD1, MCL1, LIMK2, DIDO1, ZMYM4, SZRD1, RAB8B, SQSTM1, MTR, GLT8D1,
ETV3, GPM6B, ROCK1, EPHA7, ZNF765, EEIG2, CLOCK, PTEN, POU3F3, AC087289.3, LYRM7, SUDS3, TNPO1, WSB1, ZNHIT6, FAHD1, RIMOC1, TBX3, EMC1, YRDC, KLHL9, PPCS, TP53INP1, MAGT1, CCNG2,
MKLN1, ATP1B1, ANXA7, LUM, SLC4A4, ORMDL1, TUSC3, PATL1, RBM26, EPHA3, HAS3, RIPOR1, VCL, TOP2A, LNPEP, RHOU, PDLIM7, LTBP1, ERMP1, KAT5, RAB8A, CPEB4, FNDC3A, NPEPPS, SNCA,
FSTL1, HBP1, UBR4, NCAM2, TGIF2-RAB5IF, ADNP, SGCB, ARHGAP1, MRPL35, HIPK3, PHLDB2, IPO7, PPP6R3, LGMN, PLOD2, CLDN1, CHD6, RAB1A, SCRN3, CCDC71L, INTS1, ADRB1, MAP1B, RCC2, PGM2L1,
RDH10, PLPP3, MAPK8, NEXMIF, WSB2, ZDHHC7, R3HDM1, JMJD1C, BBX, NRGN, ZNF813, TOR1AIP2, MTHFD2, VSTM2A, CDK19, SIKE1, ADAT2, TTN, VANGL1, PHF2, CPSF7, SFT2D2, OTUD6B, HDAC1, BCL6B,
ERF, GINS1, CYFIP2, LIMS1, FZD3, PLAG1, CCND1, ASAP1, DPP10, CCDC127, AP001273.2, SNU13, H2BC15, ATP2B4, PHTF2, MED17, CD2AP, ZNF45, TPPP3, CDKN2AIP, FNIP1, WDR36, C11orf24, PDE10A, TOLLIP,
UBE2E2, CD109, MRPL42, TNKS2, UBE4A, SLC22A23, HHIP, PDE7A, NSD1, SYVN1, SYNJ2, ZNF525, NEMP1, ALPK3, NETO2, ABHD10, HYCC1, CCNK, CFL2, RBMS1, FRS2, PRPSAP2, SAP130, HPCA, REEP5,
NR3C1, H3-3B, NOVA2, FAM76B, PKNOX1, MDN1, RBM17, RNMT, KLHL8, MACIR, IFNAR2, CNOT12, SLC38A2, SLC7A11, EML4, CHD7, H1-0, DNMBP, TMT1A, DOCK4, SIK2, ZDHHC3, SLC26A2, PAFAH1B2, GNPDA1,
ZNF621, ABAT, GOLT1B, SLC44A5, PLEKHA2, ARMC1, ARHGAP31, MAPKBP1, AP1G1, ADAR, PIM2, ATP1B3, SLC27A4, TMEM248, NAA15, RLIM, AGPS, RPS6KA3, IKBIP, ATF7, STEAP3, ZNF808, BTBD7, PCYT1A, TMEM87A,
NDC1, CDK2, CD59, PDE4D, TRIM2, RBBP9, SVIP, ZNF319, FAM171A1, ERI2, NET1, IRF2BP2, ELMOD2, ONECUT2, CST3, MRPL38, ENTPD7, RNF38, ABCA1
